Organism: Candida albicans SC5314
Source: Gene Ontology annotations
Aspect: biological process
Evidence codes: IBA biological aspect of ancestor

Genes annotated directly (1):
- VAC7 (Vac7p): involved in, IBA

GO term: positive regulation of phosphatidylinositol biosynthetic process
Any process that increases the frequency, rate or extent of the chemical reactions and pathways resulting in the formation of phosphatidylinositol.
Identifier: GO:0010513
Parent terms: is a regulation of phosphatidylinositol biosynthetic process; is a positive regulation of phospholipid biosynthetic process
Regulates: positively regulates phosphatidylinositol biosynthetic process
